Organism: Bos taurus
Source: Gene Ontology annotations
Aspect: biological process
Evidence codes: IEA electronic annotation

Genes annotated directly: involved in, IEA (5):
- TFB2M (transcription factor B2, mitochondrial)
- DIMT1
- TFB1M (transcription factor B1, mitochondrial)
- NAT10 (N-acetyltransferase 10)
- METTL25B (methyltransferase like 25B)

Further genes annotated to more specific terms (19):
FTSJ3, METTL5, MRM1, RPUSD1, NSUN5, FDXACB1, NHP2, EMG1, DKC1, ZCCHC4, METTL15, RPUSD4, FBL, NOP2, RPUSD3, SPOUT1, TSR3, BUD23, TRMT112

GO term: rRNA modification
The covalent alteration of one or more nucleotides within an rRNA molecule to produce an rRNA molecule with a sequence that differs from that coded genetically.
Identifier: GO:0000154
Parent terms: is a rRNA processing; is a RNA modification
Child terms with annotated genes: rRNA pseudouridine synthesis (6); rRNA methylation (16); rRNA acetylation (1)
